# leukemia

Organism: Homo sapiens
Source: Alliance of Genome Resources disease annotations
Evidence codes: IAGP association of genotype and phenotype; IDA direct assay; IEA electronic annotation; IEP expression pattern; IMP mutant phenotype

A cancer that affects the blood or bone marrow characterized by an abnormal proliferation of blood cells.

Associated genes (52):
- ABO (ABO, alpha 1-3-N-acetylgalactosaminyltransferase and alpha 1-3-galactosyltransferase): implicated, IAGP PMID:18426641
- ACE (angiotensin I converting enzyme): implicated, IAGP PMID:12781647
- ACSL6 (acyl-CoA synthetase long chain family member 6): implicated, IAGP PMID:10502316
- AKR1C3 (aldo-keto reductase family 1 member C3): implicated, IAGP PMID:18339682
- ALB (albumin): marker, IEP PMID:24182818
- ASH1L (ASH1 like histone lysine methyltransferase): implicated via orthology, IEA based on lin-59 (Cel)
- ATM (ATM serine/threonine kinase): implicated via orthology, IEA based on Atm (Rno)
- BCR (BCR activator of RhoGEF and GTPase): implicated, IMP PMID:11313935
- CD28 (CD28 molecule): marker, IEP PMID:19075187
- CDKN2A (cyclin dependent kinase inhibitor 2A): implicated, IDA PMID:8631003
- DAXX (death domain associated protein): marker, IEP PMID:17306074
- DOT1L (DOT1 like histone lysine methyltransferase): implicated via orthology, IEA based on DOT1 (Sce)
- ETV6 (ETS variant transcription factor 6): implicated, IAGP PMID:9326218
- FADD (Fas associated via death domain): implicated, IAGP PMID:22244917
- FGFR1 (fibroblast growth factor receptor 1): implicated, IMP PMID:22781593
- GFI1 (growth factor independent 1 transcriptional repressor): marker, IEP PMID:20723283
- GPX1 (glutathione peroxidase 1): implicated, IDA PMID:17205986
- HOXA4 (homeobox A4): implicated via orthology, IEA based on Dfd (Dme)
- HOXA6 (homeobox A6): implicated via orthology, IEA based on abd-A (Dme)
- HOXB4 (homeobox B4): implicated via orthology, IEA based on Dfd (Dme)
- HOXC4 (homeobox C4): implicated via orthology, IEA based on Dfd (Dme)
- HOXD4 (homeobox D4): implicated via orthology, IEA based on Dfd (Dme)
- HRAS (HRas proto-oncogene, GTPase): implicated via orthology, IEA based on Ras85D (Dme)
- IRF4 (interferon regulatory factor 4): marker, IEP PMID:23977280
- JAK2 (Janus kinase 2): implicated, IAGP PMID:9326218
- KRAS (KRas proto-oncogene, GTPase): implicated via orthology, IEA based on Ras85D (Dme)
- LLGL1 (LLGL scribble cell polarity complex component 1): implicated via orthology, IEA based on l(2)gl (Dme)
- LLGL2 (LLGL scribble cell polarity complex component 2): implicated via orthology, IEA based on l(2)gl (Dme)
- MEIS1 (Meis homeobox 1): implicated via orthology, IEA based on unc-62 (Cel)
- MEIS2 (Meis homeobox 2): implicated via orthology, IEA based on unc-62 (Cel)
- MEIS3 (Meis homeobox 3): implicated via orthology, IEA based on unc-62 (Cel)
- MEIS3P1 (Meis homeobox 3 pseudogene 1): implicated via orthology, IEA based on unc-62 (Cel)
- MEIS3P2 (Meis homeobox 3 pseudogene 2): implicated via orthology, IEA based on CUP9 (Sce), unc-62 (Cel)
- NAT2 (N-acetyltransferase 2): implicated, IAGP PMID:20884738
- NQO1 (NAD(P)H quinone dehydrogenase 1): implicated, IAGP PMID:11222389
- NRAS (NRAS proto-oncogene, GTPase): implicated via orthology, IEA based on Nras (Rno), Ras85D (Dme)
- PDGFRA (platelet derived growth factor receptor alpha): implicated, IMP PMID:21224473
- PTPN11 (protein tyrosine phosphatase non-receptor type 11): implicated via orthology, IEA based on csw (Dme)
- PTPN6 (protein tyrosine phosphatase non-receptor type 6): implicated via orthology, IEA based on csw (Dme)
- SCRIB (scribble planar cell polarity protein): implicated via orthology, IEA based on scrib (Dme)
- TFPI (tissue factor pathway inhibitor): marker, IEP PMID:18549615; IEP PMID:12206017
- TGIF2 (TGFB induced factor homeobox 2): implicated via orthology, IEA based on CUP9 (Sce)
- TGIF2LX (TGFB induced factor homeobox 2 like X-linked): implicated via orthology, IEA based on CUP9 (Sce)
- TP53 (tumor protein p53): marker, IEP PMID:26524016
- TUBA1A (tubulin alpha 1a): implicated via orthology, IEA based on TUB3 (Sce)
- TUBA1B (tubulin alpha 1b): implicated via orthology, IEA based on TUB3 (Sce)
- TUBA1C (tubulin alpha 1c): implicated via orthology, IEA based on TUB3 (Sce)
- TUBA3C (tubulin alpha 3c): implicated via orthology, IEA based on TUB3 (Sce)
- TUBA3D (tubulin alpha 3d): implicated via orthology, IEA based on TUB3 (Sce)
- TUBA3E (tubulin alpha 3e): implicated via orthology, IEA based on TUB3 (Sce)
- TUBA4A (tubulin alpha 4a): implicated via orthology, IEA based on TUB3 (Sce)
- TUBAL3 (tubulin alpha like 3): implicated via orthology, IEA based on TUB3 (Sce)

Shown not to apply (3):
- GSTT1 (glutathione S-transferase theta 1)
- NAT2 : not implicated, IAGP PMID:10383893
- NQO1 : not implicated, IAGP PMID:15382274

Further genes annotated to more specific terms (259):
UGT1A1, DPYD, ZRSR2, EPOR, GAB2, SRSF4, CYP2B6, BTK, STAT3, BAX, TEF, TET2, STAT5A, F3, SH3GL1, PTEN, MYBL2, GSTT1, NSD1, MN1, GSTM1, H1-2, IDH2, MTRR, CTCF,
ERG, ITGB3, CNTN2, MTR, DNMT1, NUP98, IL1B, IL5, RARA, FGA, SENP7, FERMT2, FERMT3, GATA1, CDKN1B, CAST, PON1, SNCB, MIR150, CYBA, CREBBP, HFE, AICDA, TOP2B, CYP1A1,
F13A1, NOTCH3, NCOA2, ZFP91, TAL1, SRSF2, CHIC2, JAK3, FAS, CD36, TGFB1, DBP, GMPS, HDAC2, NBN, ABCC3, NOS3, E2F1, CHORDC1, ITGAV, PML, SOD2, MYB, SF3B1, TFPI2,
CFB, LYL1, PRPF8, ASXL1, KDM3B, MS4A1, TCN2, AKAP12, TNF, CYP2D6, CD40, BCL11A, BTG1, CBX7, MYC, CFLAR, MLLT10, CARD11, GSTP1, VEGFA, CXCR4, ARHGAP26, PAX5, IFNG, AGT,
IDH1, GFI1B, CFHR1, CCL2, IL1RN, ERCC2, ICAM1, FANCC, CD163, NOTCH1, GPI, CSF3, TNFSF9, TLX1, CD40LG, CD79B, CCR2, IL10, CDKN2B, TFR2, IER2, ARID4A, MTHFR, TAL2, CALR,
DNMT3A, GNB1, CASP6, FANCA, MIR155, TNFRSF10A, BCL2L1, XRCC1, MIR21, FCGR2A, HDAC1, CD80, DNMT3B, RPS15, CCND1, KLF1, KDM6A, RPL5, DHFR, TERT, CEBPA, BMI1, KDM2B, HLF, CRKL,
CHI3L1, EPHX1, TYMS, NSD3, BCL2, MRTFA, ERCC1, DNTT, KAT6A, IKZF1, FCGR2B, GNAS, HMGA1, HDAC4, TOP2A, ABCB1, ABL1, ABCC2, CAMLG, PLAT, SMAD4, FOXP3, CD274, HES1, FLT3,
CD68, CSF2, CCDC50, NCSTN, MPL, THBD, MEFV, KMT2E, PLCB1, SNRPE, IRF8, ITPA, TSR1, CBL, AKT1, GATA2, TTC12, SPI1, NPM1, SRSF1, GH1, SH2B3, RPL10, PICALM, ENG,
RPL10L, PTPN22, TNFSF13, NCAM1, BRD2, TES, AK3, ERBB3, NUP214, MDM2, SAMHD1, IGFBP3, JAK1, ELANE, ZEB2, CBFB, IL1A, ZBTB16, KMT2A, PHF6, LMO2, ABCG2, FGFR3, CSF3R, HLA-DQB1,
CYP3A5, ANAPC2, RUNX1, CTLA4, EZH2, CCNA1, LPP, BRD7, TM9SF2, BCL2L10, KIT, TCL1A, HLA-DQA1, CSPG4, HMOX1, CD46, CDH1, NF1, SOCS1, DKC1, IL6, TPMT, DLEC1, PECAM1, HK1,
SNCA, RPL11, PRAME, APOE, SIPA1, FASLG, GSR, USP15, CD86

Identifier: DOID:1240
Synonyms: leucocythaemia; leucocythaemias; leucocythemia; leucocythemias; leukemias
Parent terms: is a hematologic cancer; is a Neoplasms by Histologic Type
Child terms with annotated genes: chronic leukemia (6); lymphoid leukemia (164); childhood leukemia (3); myeloid leukemia (193); polycythemia vera (8)
